Organism: Homo sapiens
Source: Harmonizome dataset GeneRIF Biological Term Annotations
Set type: biological term
Association: gene-biological term associations from literature-supported statements describing functions of genes
Measurement: association by literature curation

Genes (503):
MDM2, NPPC, SQSTM1, CXCL12, PKD2, TNFRSF21, ACADVL, GTF2I, RAP1GAP, RHOA, PAX8, IGF1, CCNC, CXCR4, VDR, GANC, PSEN1, CLU, BCAM, MAOA, TRPV4, NFKB1, ALDOB, TAAR1, CDX2,
PIAS4, GNB3, F8, ISM1, RETN, PTGS1, SELP, VAC14, E2F3, CNR1, HSPA1A, CHRNB4, SERPINE1, RAF1, CHRNA7, FBXW7, FTO, ITGA1, CDKN2A, GP6, TNFRSF14, AMY1C, CETP, ATP6V0B, AMY1A,
NOD1, YY1AP1, LEPQTL1, TNFRSF1A, CRP, AMH, BTAF1, EAF2, GATA3, HTT, ASF1B, PIK3CA, GJD2, SLC6A4, POU2F2, DRD2, PRKG1, CEBPA, KAT5, PARP1, AURKA, ETM2, RPS19, AQP2, IER3,
ZIC4, CHAT, ABL1, TOR1A, APOB, OXT, NPPB, HERC1, DTD1, NOS2, MDFI, HLA-F, CAT, SOD1, RYR2, ACTN3, OPRK1, RECQL5, FAF1, HSPG2, PTPRA, SNCA, RSF1, HNF4A, CDKN1A,
IGF1R, MAPK8, SUN1, COL5A2, FGFR2, HIF1A, CDK2, SOST, TPH1, TSC22D3, VIP, NOS3, CETN2, OXTR, APOE, BAG3, WWOX, EDN1, PIAS3, GH1, ELANE, KCNQ1, NFKBIB, MKI67, TPT1,
MAPK14, PTPRC, PNKP, COMT, ROCK1, TGFB1, POU2F1, SERPINA12, GLI1, FYB1, TFE3, GATA1, KRAS, CD9, HRAS, DRD4, KAT2B, SPRR3, ATM, CHAF1B, ADRA2A, LGALS9, NCOA1, APOA5, CCR5,
NECAB2, SSTR2, CDC7, FLT3, NAA10, CD69, PML, RAB26, AMPD1, MMP2, AVP, CHRNA3, CDC45, GAS1, RAB11FIP1, H6PD, TP63, SPATA18, POLB, TFEB, TTR, CARM1, F2, PRMT5, DUSP1,
CDK5, GTF2IRD1, SRC, BDNF, ACE, CTNNB1, PPARGC1A, RELA, HTR2A, PPARG, VWF, IL4R, NAMPT, CFTR, BAD, FLI1, AMOT, MYBPH, COL2A1, IL13RA2, PCK2, BIN1, MLYCD, CYP1B1, SLC8A1,
S100B, IL10, GSK3B, GRB2, ISG15, CDKN1B, RAI1, ICAM1, S100A9, LEP, ADRB3, PRICKLE1, GABPA, LBP, HNRNPAB, TRPV2, SUN2, RARRES2, ITGA2, TECTB, ANKK1, DDB1, AR, LIPG, BNIP3,
TBK1, EGFR, S100A8, IRF1, CHGB, RBM8A, ANO1, YAP1, BCL2L11, TRIP6, VAV3, BGLAP, COMP, GCKR, DPP4, AP1G2, ABCA1, SOS1, SPI1, CRHR1, CYB5R3, ARRB2, MT2A, MC4R, KEAP1,
IGFBP2, CDH11, RB1, BNIP3L, ERRFI1, EEF1A2, OPRM1, LHCGR, ARRB1, NOD2, IGH, PRKCE, TP53, HNF1A, NOM1, ELF3, TIE1, ATRIP, RACK1, POLI, TBP, POLH, ADIPOQ, IL2, DDB2,
SMAD1, RPL5, PICALM, APEX1, XPC, DOK2, BST2, RUNX1, STAT1, ESR1, PTGS2, APP, FGF21, MPO, SGK1, MTOR, CTC1, MCL1, HSD11B1, LEF1, POLD1, AMY1B, NPM1, IGHE, TFF2,
CCL5, HTR2C, TEK, SELL, CACNG2, PCK1, NOX1, WRN, THAP1, SMAD7, PIAS2, SYK, OS9, MTHFR, ATP2B1, PSEN2, BIRC2, CR2, CGA, FHL1, SPTLC1, LIPC, ALK, TOP1, PLAUR,
BRCA2, ANGPT2, NBN, CEP63, PLK1, TGFBR2, LEPR, STN1, NFE2L2, CALM3, INSIG2, ATR, CELF1, VEGFC, ARHGEF12, GNRHR, RUNX2, HSP90AA1, UBA7, GSR, NFYA, PRKCA, HBB, ANKRD6, FOXA1,
PDPK1, SPINK7, BECN1, ZIC1, GHRL, HSPA4, DMPK, FOS, MRE11, CD44, GRM5, TEN1, SOX5, CD244, STIM1, SRF, MET, RAD50, EZH2, MLC1, CREBBP, PAEP, LIPE, MSTN, TNNT2,
GYS1, IKBKE, LDHA, PF4, WWTR1, TFAM, EIF4A3, TRPV1, PPP3R1, TNF, MYOG, LCP2, IGF2, KRIT1, CEACAM16, FSHR, CCAT2, DAXX, SLC25A4, CINP, LPL, ADRB1, DMTF1, BTK, CIDEC,
AGTR2, HEPACAM, IL6, TGFB1I1, PI4KB, RAD51, EIF6, IGFBP3, BLM, MMP14, PER1, TFAP2A, ATP6V0E1, AGT, PPARGC1B, GCG, IL1B, CYBA, SLC2A4, PRKCD, SLC4A1, PTEN, S100A12, UBE2V2, TARDBP,
IL6R, ERBB2, DNAJA3, TERT, PTX3, RNASEL, CDK1, ATP6V1A, CLIP2, ARHGAP35, BCL2, ITGB3, PLIN3, TECTA, DNMT1, F10, KLF5, LCT, NKAIN2, CXCL8, PITX2, PXN, WASL, HNRNPL, KMT2A,
TRPC3, PTP4A3, PPARA, XIAP, CALR, SIRT1, MAPT, COL3A1, AKT1, HDAC4, ANG, BRCA1, DAB2IP, DRAP1, ADIPOR1, SP1, PON1, SLC6A2, JUN, FEN1, SUZ12, BDKRB2, RLBP1, CEBPB, INSR,
HSF1, H3-4, TACR1, C3, CD4, GJB2, ADRB2, KCNH2, UBIAD1, STAT3, CCNT1, AQP7, ADRA2B, ADAMTS13, F3, IL6ST, FKBP5, DOK1, IL4, DNAJC10, WDR77, NCSTN, NAA15, ASF1A, PES1,
FABP2, MDM4, INS

Gene set: physical
